PMC5041986-oncotarget-07-26374-s003.xlsx-Down-Gene Symbol
Homo sapiens, Enrichr library Rummagene signatures

Study: PMC5041986
Set type: gene sets mined from supplementary tables of open-access papers
Resource: https://rummagene.com/

Labelled down (326):
ABCE1, ABCF2, ABCF2-H2BK1, ACTR3B, ADAM19, ADGRL1, AEN, AGPAT5, AK2, ALDH1B1, AMD1, AMER1, ATAD2, ATAD3A, ATAD3B, ATAD3C, ATAD5, B4GALT2, B4GALT6, BAG2, BCCIP, BCL2, BEND3, BRI3BP, BRIX1,
CARD14, CARNMT1, CAT, CCDC86, CCN1, CCNE1, CCNE2, CCNQ, CDC25A, CDC42EP2, CDC45, CDC6, CDCA7, CGAS, CHAC2, CHAF1A, CHRNA5, CHST11, CHSY1, CHUK, CITED1, CITED4, CLCN4, COA7, CTPS1,
CTU2, DDAH1, DDIAS, DDX21, DDX31, DEGS1, DHODH, DHRS13, DHX33, DNA2, DOK7, DONSON, DSCC1, DTL, DUSP4, DUSP6, E2F2, E2F5, E2F8, EFNB2, EMC8, ENTR1, EPGN, EPHA2, ETV4,
ETV5, EXO1, EXOSC2, EXOSC3, EXOSC4, EXOSC9, F3, FAM216A, FAM81A, FASTKD3, FBXO45, FEN1, FJX1, FKBP4, FKBP5, FLAD1, FOSL1, FST, FXN, GALNT10, GEMIN4, GEMIN5, GFOD1, GINS1, GINS2,
GJB2, GMPS, GNA12, GPATCH4, GRPEL1, GSDMC, HHEX, HIP1, HMGA2, HNRNPAB, HOOK1, HPCAL1, HSPA14, HYAL4, IL12A, IL7R, ING2, ISG20L2, JPH1, KCTD12, LCMT2, LETM1, LONRF3, LRRC58, LRRC8B,
LRRC8C, LSM6, LTV1, LYAR, LYSMD2, MAK16, MAP6D1, MARS2, MAT2A, MCM10, MCM4, MCM6, MCM8, MCMBP, METTL1, MFSD2A, MIX23, MLKL, MPV17L2, MRM2, MRPS17, MSH6, MYBBP1A, MYBL1, MYO19,
NAA15, NAA16, NDUFAF4, NETO2, NFIX, NIP7, NMRK2, NOC3L, NOL10, NOL11, NOL6, NOLC1, NOP16, NOP2, NOP56, NR2C2AP, NRG1, NRP1, NT5E, NTF3, NUP98, NXT1, ODC1, ORAI1, ORC6,
OSBP2, OTUD6B, OXNAD1, PAK1IP1, PCNA, PDCD11, PDE12, PDE9A, PDF, PDGFC, PDSS1, PDXP, PER2, PGAM5, PGLYRP2, PHF5A, PHLDA1, PHLDA2, PIGM, PIGW, PINX1, PLEK2, PLK3, PMS1, PNN,
PNO1, PNPT1, POLR1B, POLR1G, POLR2D, POLR3G, POLR3H, POLR3K, PPAN, PPAN-P2RY11, PPRC1, PRKAR2A, PRPF4, PRR3, PSMC3IP, PTX3, PUM3, PUS1, PVR, PXYLP1, PYCR3, RANBP6, RBM14, RBM14-RBM4, RFC3,
RFWD3, RGS2, RIOK1, RIOX1, ROR1, RPL23, RPL26, RPL26L1, RPL9, RRM2, RRP12, RRP15, RRP9, RRS1, RTKN2, SACS, SAMD1, SEMA3A, SERPIND1, SERTAD4, SF3A3, SKP2, SLBP, SLC19A1, SLC1A3,
SLC25A15, SLC25A19, SLC25A22, SLC25A32, SLC25A33, SLC30A6, SLC35G1, SLC39A14, SLC4A7, SLC7A6, SLCO4A1, SMIM13, SNRPD1, SOBP, SOCS4, SPAG1, SPATA33, SPHK1, SPIN4, SPRED1, SRSF1, SRSF2, STAMBPL1, SURF6, TAF1A,
TASOR2, TBC1D30, TEAD4, TEX30, TFPI2, TGM2, THBS1, TIMM17A, TIMM8A, TIPIN, TMEM158, TMEM201, TMEM51, TMEM64, TMEM70, TMPO, TOE1, TRA2B, TRIM14, TRMT6, TRPM2, TSR1, TTC13, TXLNG, UBE2G2,
UBIAD1, UCHL5, UCK2, UHRF1, UNG, URB2, USP1, UTP15, UTP20, UTP4, WDR3, WDR36, WDR43, WDR76, WWTR1, XRCC2, XXYLT1, YRDC, ZDHHC14, ZIC5, ZMYND19, ZNF239, ZNF365, ZNF367, ZNHIT2,
ZNRF3
